Organism: Xenopus laevis
Source: Gene Ontology annotations
Aspect: biological process
Evidence codes: ISS sequence or structural similarity

Genes annotated directly (2):
- abitram.S (actin binding transcription modulator S homeolog): acts upstream of or within, ISS
- ctnna2.L (catenin alpha 2 L homeolog): acts upstream of or within, ISS

Further genes annotated to more specific terms (1):
- ephb1.S (EPH receptor B1 S homeolog)

GO term: dendrite morphogenesis
The process in which the anatomical structures of a dendrite are generated and organized.
Identifier: GO:0048813
Parent terms: is a neuron projection morphogenesis; part of dendrite development; part of cell morphogenesis involved in neuron differentiation
Child terms with annotated genes: dendritic spine morphogenesis (1)
